Relations of Homo sapiens DVL1P1 in curated interaction databases, through Pathway Commons

DVL1P1 interacts with ACTA1 (BioGRID) [PMID 12384700]; APC (IntAct) [PMID 20224554]; CANX (IntAct) [PMID 29568061]; DVL2 (IntAct/BioGRID) [PMID 28514442, 36398662]; FGFR1 (IntAct/BioGRID) [PMID 35384245]; HSPA8 (IntAct) [PMID 29568061]; PTK2 (IntAct) [PMID 20224554]; RYK (IntAct/BioGRID) [PMID 35384245].